# PNPLA3 in non-Alcoholic Fatty Liver Disease

Organism: Homo sapiens
Source: Enrichr library Elsevier Pathway Collection
Set type: genes taking part in a curated pathway
Resource: http://www.transgene.ru/disease-pathways/

Genes (14):
- AKT1 (AKT serine/threonine kinase 1)
- CEBPA (CCAAT enhancer binding protein alpha)
- FOXO1 (forkhead box O1)
- IGF1R (insulin like growth factor 1 receptor)
- INS (insulin)
- INSR (insulin receptor)
- IRS2 (insulin receptor substrate 2)
- LDLR (low density lipoprotein receptor)
- LPL (lipoprotein lipase)
- MLXIPL (MLX interacting protein like)
- PDPK1 (3-phosphoinositide dependent protein kinase 1)
- PIK3R1 (phosphoinositide-3-kinase regulatory subunit 1)
- PNPLA3 (patatin like domain 3, 1-acylglycerol-3-phosphate O-acyltransferase)
- SREBF1 (sterol regulatory element binding transcription factor 1)
